# chemical compound accumulation: increased (trypan blue)

Organism: Saccharomyces cerevisiae S288C
Source: Saccharomyces Genome Database phenotype annotations

Genes whose perturbation gives this phenotype (1):
- CHS1 (chitin synthase CHS1): null, classical genetics, minimal medium PMID:2941152; null, classical genetics, minimal medium PMID:2523889

Parent terms: is a chemical compound accumulation: increased
